# H3K27ac bone marrow mm9

Organism: Mus musculus
Source: Enrichr library ENCODE Histone Modifications 2015
Set type: genes marked by a histone modification in a cell type, from ChIP-seq
Resource: http://genome.ucsc.edu/ENCODE/downloads.html

Genes (2000):
Prr14, F2r, Rpp25l, Smap2, Ggnbp2, Nmt2, Ipo7, Eef1akmt1, Errfi1, Dhfr, H2ac21, Rbsn, Cr2, Cnpy4, Rc3h2, Commd6, Ldhb, Tsacc, Zfp58, Bscl2, Rasa2, Llgl1, Taf5l, Haghl, Odf2l,
Ino80b, Gdi1, Atg10, Gstp1, Mindy1, Rsph3b, Miso1, Plekha3, Ss18, Marchf7, Pvt1, Ddx3y, Cchcr1, Msh2, Smpd5, Cd79b, Cggbp1, Hdc, Wdr91, Ufsp1, Lpcat1, Dmac2, Smc6, 4921524J17Rik, Ttc1,
Stx5a, Ndufa10, Ccdc138, Tatdn2, Abcb10, Zfp558, Sec22b, Cdca4, Ccdc191, Rab29, Mrps5, Ahr, Adora2b, Senp1, Nbn, Itprid2, Ntaq1, Serpinb6b, Runx2, Pdrg1, Zscan26, Mir1932, C130060C02Rik, Bloc1s5, Cyp2r1,
Ccdc71, Zfp157, Gabpb2, Pde6d, Qrich1, Rbm4, Apc, Clic1, Gpr27, Eif2ak2, Mir330, Nin, Hadh, Ndfip1, Lmtk2, Zfp783, Snhg17, Rsad1, Scamp5, Ndufb8, 2410006H16Rik, Mterf2, Atcayos, Wdr11, Sgsm3,
Zfp764l1, Gsto2, Smdt1, Oga, Ctbs, Nop58, Aldh3b1, Sash3, Tada2a, Rps9, Zfp850, Mllt1, Rfc3, Tbl3, Mtfr2, Znrf2, Agpat2, Setd2, Ddah1, Zbtb45, Ppp2r1a, Cdc16, Sumo3, Slc22a5, Terf2,
Pop7, Zmat2, Etv5, Polr2j, Pgghg, Ago1, Tgm2, Oas1b, Eid2, Gm15910, Kat2b, Cnst, Ufm1, Nol12, Mycl, Uchl3, Dcps, Tmem50b, Snord49b, Rab21, Mrps25, 2300009A05Rik, Afg3l1, AU019990, Suclg1,
Rbm3os, Zc3h12c, Crtc1, Hdac7, Atp5pf, Zfp691, Gpn3, Gng11, Hsd3b7, Lpgat1, Haao, Ccdc50, Snx19, Ppp1r12b, Mturn, Tspan4, Trmo, Abt1, Kctd21, Apbb3, Lsm14b, Adgre1, Snapc1, 5530601H04Rik, Dsn1,
Wdr44, Ppp1r13b, Ccdc117, Impdh2, Magohb, Rab4a, Usp24, Apmap, Dusp23, Pgap2, Dph7, Lhpp, Polrmt, Aste1, Pex14, Tmem50a, Tmem205, Sema6d, Zfp326, Zfp451, Napa, Nemf, Slc7a11, Primpol, 1700065D16Rik,
2200002D01Rik, Tmem131, Cd55, Snord55, Glt1d1, Pak2, Sox12, Lysmd3, Top2b, Gm5086, Zfp688, Zbtb14, Stxbp1, Ctse, Timm50, Irak4, Rpl11, Sppl2a, Dync1li2, Map2k5, 2310010J17Rik, Phc1, Dnajc1, Ssr2, Mir3075,
Spcs1, Hnrnpf, Zfp948, Fbxw11, Mtr, Mcts1, Rnf19b, Klhl12, Ca11, Pfdn2, Grk3, Ndufb5, AA465934, Il15ra, Hps5, Atp7b, Tbcb, Pmf1, Glg1, Nap1l4, Frs2, Hsd17b10, Fam227a, Mapkbp1, Cfap36,
Phka2, Lsm12, Polr2l, Atad1, Socs1, Zup1, Ppt1, Serf1, Isyna1, Coq7, Eif2d, Ndufa8, Foxp4, Antkmt, Sec61a2, Atp5mj, Vkorc1, Gphr, Gnpnat1, Timm17b, Tmem43, Plrg1, Tmem120a, Cnot9, Inpp5k,
Tomm34, Tug1, Wdr70, Mgat5, Ggnbp1, Riok1, Mrps35, Alg1, Mir1893, Stard6, Smad4, Snord104, Psmc5, Zfp873, Lpar1, Pccb, Zfp953, Flt3l, Exoc8, Pdss1, Il12rb1, Zfp60, H2bc7, Tgfbrap1, Zfyve1,
Cracr2b, Pura, Nsun6, 3110040N11Rik, Cxxc5, Pop1, Zfp389, Tob1, Mkks, Mir5132, Sgsm2, Gramd2b, Ttc39c, Nipal3, Cacnb2, Ubxn4, Glcci1, Mettl18, Lrrc59, Mterf4, Zscan22, Tmem101, Stat2, Usp39, Zkscan6,
4930555B11Rik, Zfp292, Vars1, Zfp507, Gmds, Hibadh, Tfb1m, Cfap96, C2cd5, Slc35a4, Pdcl3, Lrrc41, Cyp20a1, Zfp664, Col5a1, Ciao3, Rptor, Sparc, Pelp1, Pon2, Sh3tc1, Ubqln2, Rnf20, Med1, Dbr1,
Dyrk2, Gstt2, Rhoc, Abi3, Nup98, A730085K08Rik, Cab39, Pxmp4, Batf, Mtmr4, Gk5, Zbtb42, Mapkapk5, Ncbp3, Fign, Psme1, Hoxb4, Zfp61, Meaf6, Tex2, Fam174c, Snrpd1, Alkbh3, Qrfp, Hectd1,
3830408C21Rik, Mospd3, Gatad1, Trp53i13, 1110036E04Rik, Rbck1, Sppl3, Borcs8, Tex22, Atf7ip, 1700056E22Rik, Acyp2, D130017N08Rik, Il27ra, Cnpy2, Zfp169, Tektip1, Pik3ap1, Ostc, Slc39a6, Sptlc2, Plcg1, Pramel12, Sned1, Tmem131l,
Vps36, Klhl33, Pigb, Nectin4, Gnai3, Hmces, Mlh3, Naxe, Atox1, Tmem64, Tcp1, Rpn2, Pygb, Elp6, Fut4, Mtx3, Il12rb2, Cyb5b, Isoc2a, Atosa, Cmtm4, 2900060B14Rik, Zkscan16, Peg13, Map3k2,
Orc6, Aptx, Cyb5a, Tarm1, Tnfsf13, Suz12, Aimp1, Il23a, Vps52, Usp10, Hpf1, Ing5, Rnaseh1, Commd3, Zfp110, Tgoln1, Pim3, Pisd, Ensa, Gcc2, RAB1, Gemin7, Lrmda, Ap1b1, B430010I23Rik,
Sepsecs, Fbxl3, Clu, Adi1, Kantr, Nadsyn1, Itga9, Crat, Ppp1r3f, Clec4a3, Med30, Vti1a, Fbxl4, Ythdc2, Trim41, Abcf1, Rbm22, Prss57, Dusp22, Pfkfb3, Scaf8, Selenop, Utp11, H2ax, Esco1,
Brd9, Ppp2ca, Usp1, Zfp839, Rbm48, Usp31, Ndufa11, Jkamp, Lrpprc, Pts, Zfp473, Nedd4l, Csnk1g1, Wdr74, Itfg2, Siah2, Adissp, Nfatc2ip, Armh3, Aph1c, Lpxn, Ift22, Zdhhc7, H2az2, Prpf38b,
Axl, 2810002D19Rik, Cdca7l, Uba6, Srgap2, Optn, Tcf25, Kansl1, Clcn6, Polr1h, Setmar, Cyb5d2, Atg4c, Vps28, Sh2b3, Phospho2, Tesk1, H2ac22, Sigmar1, Snx4, Dctn4, Snx17, BC005764, Mbnl3, Ccdc69,
Rev1, Golph3l, Kpna3, Gusb, Tlcd5, Banf1, Nt5m, Isg15, Zfp184, 1810053B23Rik, Nup160, Acox1, Pdcd5, Selenow, Wdr7, Dennd1c, Rgs19, 1110038F14Rik, Parp11, Rpl32, Faap24, Snhg6, Cryl1, Trmt2b, Trp53inp2,
C030016D13Rik, Rad51ap1, Trappc12, Nemp2, Mipep, Dnaja3, Abca5, Rbm8a, Chtf8, Ankrd27, Lrrc49, Galntl5, Tonsl, Txndc9, Mir223, BC031181, Zfp784, Arhgap11a, Cog7, Gm3230, Zfp628, Fam91a1, Mpzl1, 1700064M15Rik, Cklf,
Kidins220, Utp3, Napb, Mcrs1, Snora64, Trappc10, Exoc1, Nelfa, Xpo1, R3hcc1l, Pnrc2, Katnbl1, Cib2, Kat5, Zfp715, Tnfrsf12a, Rin3, Mthfd1, Rabl6, Sucla2, Crls1, Rora, Tmem140, Phlpp1, Itpripl1,
Nlrp1a, 1810021B22Rik, Sec24b, Ppp4c, Psmd6, Zfp346, Tfpt, Tmem185b, Abhd2, Dnajc2, Copb1, Sdhaf3, Cbx1, Tor1b, Ccl3, Dnttip2, Hoxa3, Nkiras2, Fkbp8, Wbp2, Abhd16b, Wnk1, Pdcd2l, Ipo11, Mtbp,
Rdm1, Nt5dc1, Trim15, Smg8, Pard3, Igf2r, Ubxn8, Tmem71, Egfl7, Exosc8, Atp13a1, Rint1, Acvr2b, Grpel1, Mfap1b, Parp10, Dhx9, Ptpmt1, 2810021J22Rik, Clec2d, Surf1, Crebl2, Smchd1, Arhgap31, Cnbd2,
Uckl1, Gm4285, Dok2, Ccp110, Zfp329, Btla, Mix23, Socs4, 1700105P06Rik, Rnh1, Ap1g1, Slc16a6, Tmub2, Tbc1d10b, Lamtor2, Vps37c, Mir451a, Nusap1, Gas2, Tarbp1, Bckdha, Cyb561d1, Ndufs8, Acot2, Rps10,
Flywch1, Exoc2, Bahcc1, Casd1, Dancr, Eme1, Adcy10, 9230116N13Rik, Coro1b, Slc41a2, Edc4, Eif4enif1, Elmo2, Tm4sf19, Fam3c, Ube2v2, Hus1, Cox7a1, Zmym4, Gmeb2, Ccdc88a, G6pdx, Cd300lg, Hnrnph3, Ajuba,
Grap, Itfg1, Hdac8, Zfp235, Phf7, Wdr48, BC020402, Ass1, Osbpl1a, Zfyve16, 1700003G18Rik, 2310034G01Rik, Napg, Diaph3, Dbndd2, Arf3, Dennd4a, Mrpl12, Flcn, Cbx5, Polr2f, Gfus, Smim7, Rab1b, Fam228b,
Angptl4, Adipor1, Rap1b, Nol10, Paqr3, Zfand5, Lrrc8a, Hbb-b2, Espl1, Arhgef12, Dnal4, Dffb, Mtrf1, Snapc2, Mgrn1, Brd7, Nipsnap3b, 1700037C18Rik, Art4, Hcst, Alkbh2, Polr3gl, Gpr12, Apoo-ps, Mtmr9,
Idh3g, Cpeb2, Cstf2, Fen1, Arhgap28, Nipsnap2, Farsb, BC023829, Vma22, Liph, Lemd3, Pgbd1, Asns, Psmg3, Slamf1, Cwc27, Cyp4f13, Yipf1, Taf15, Tmem214, Ccdc51, LTO1, Rps27l, Zfp963, Oxld1,
Mad2l2, Epb41l4aos, Ksr1, Nudt18, Otud7b, Uqcrfs1, Csnk2a2, 2310011J03Rik, Rpa2, Pdk3, Fbxw10, Ift52, Nhlrc3, Gins3, Khsrp, Ifitm10, Exosc6, Gbf1, 1700096K18Rik, Zfp668, Tap1, Mtor, Ice2, Acadm, Hsbp1,
Psmg2, Cdc42ep2, Hint3, Tmem209, Nrde2, Ergic2, Ube2z, Prkcsh, Plekha1, Noc4l, Cs, Cul2, Copg2, Map3k7, Chst3, Eid2b, Adgrl4, Prr12, Snx9, Stxbp6, Hacd4, Mis12, Trmt10a, 5730405O15Rik, Arpc1a,
Gne, Zfp930, Chmp7, Usp21, Ppp1r8, Thap3, Pnpt1, Rpl18a, Eps15l1, Pparg, Arf4, Scn4b, Zdhhc5, Ikzf5, Mre11a, Prrg4, Il1r2, Tab3, Ovgp1, Aif1, AU019823, Eif3h, BC017643, Ddx27, Rag2,
Mageb3, Dnajb6, Mblac1, Manea, Smim30, Cnot3, Top3b, Kif22, Lrrfip1, Tmem53, Mir5100, Pet117, Btf3l4, Rnf111, Bik, Srxn1, Dnajb4, Pyroxd1, Pole4, Ogfod3, Babam2, Steep1, 1700066M21Rik, Mrpl9, Cct4,
Jdp2, Tmc3, Nrbp1, Lsm11, Mdm4, Dnajc15, Nbr1, Ubr5, Qpctl, Fchsd2, Ndufs7, 2610306M01Rik, BC021614, Prdm1, Uros, D330023K18Rik, Phf1, Fastk, Scaf4, Aldh4a1, Ofd1, Kctd3, Maff, Prickle3, Cdc37l1,
Mpzl3, Rnf25, Zc3h13, Tnk2, Deptor, Nsl1, Atg4b, Sc5d, Ddx46, Disp2, Sugp2, Rexo5, Dlat, Ppm1g, Ubiad1, Atf7, Btbd8, Fzd7, Gm10638, Ythdf1, Ndst2, Mon1b, H2ac8, Nfic, Gstk1,
Zfp64, Tmem65, Plxna1, Fsd1l, Naca, Nckap1, Nxpe4, Paxbp1, Arpc5l, Pheta1, Syf2, Psma1, Cdca5, Pak4, 1810034E14Rik, Ubr4, Gpr141, Golga4, Hpgd, Cep72, Mir3077, Slc36a1os, Ssr3, Sptlc1, Dera,
Gdpd1, Rsl1d1, Gemin6, Spata17, A930024E05Rik, Tlcd2, Cers2, Brpf3, Ly6d, Nod1, Plscr3, Aarsd1, Siglecg, Rpe, Fpgs, Nek7, Zfp719, Cox11, Ndufa3, Tmem177, Arl6ip4, Pex11g, Ech1, Mir320, St3gal6,
Skic8, Nsun3, Tuba1a, Aldh2, Lrig1, H2-Q10, Cage1, Snx16, Ywhaq, Zfp362, Crtc3, Nagk, Pkhd1l1, Pcmt1, Ndufb7, Ggcx, Eef1akmt2, Creg1, Rasd1, Pglyrp2, Sfpq, Sclt1, Clasrp, Rxylt1, Chrnb1,
Slc30a1, Drg2, Stub1, Helq, Ciz1, Etfbkmt, Cbx7, Camkmt, Spdya, Ube2d2a, Jade2, Mertk, Akap8l, Mfap1a, Eed, Odad4, Ptpra, Ebna1bp2, Taf5, Arid1b, Pdp2, Dlc1, Lrrc25, Noazfp, Ints12,
Ak3, Rwdd3, Otud3, Lrrc20, Pipox, Zfp866, Lman2, Nxpe3, Nat8f1, Rilpl2, Zc3h11a, Tbc1d13, Ift81, E2f7, Plpbp, Cdc42ep4, Zfp414, Slc38a9, Mfn2, Tbx21, Tspan14, Arf2, Igf1r, Ext2, Nphp4,
Capza1, Eif2b1, Tubgcp6, Commd2, BC030307, Gm9895, Mcm3ap, Cox16, Mcm8, Cenatac, Wars1, Inpp5j, Btbd2, Saal1, Rimkla, Smarcd1, Zbtb43, Arhgdib, 1700030J22Rik, Gna15, Nhej1, Rbbp5, Prdm11, Osbp, Tyw5,
Dpagt1, Zfp563, Pim1, Trim27, Map1s, Rpl35a, Invs, Pibf1, Nudcd1, Parp2, Cabyr, BC003331, Trp53bp1, Mical2, Wasf2, Wbp4, Fra10ac1, Pcgf1, Etaa1, Cops2, Gtf2a1, Fbxl12os, Gtpbp3, Cope, Chpf,
Eef1b2, Hcfc1r1, Slu7, Rbfa, Hif1an, Mir21a, Wac, Gnpda2, Alg3, Tmem11, Rufy4, Sirt4, Abhd16a, Dda1, Edem3, Tprkb, Steap3, Shcbp1, Mier2, Yju2, Angpt4, Zfp619, Trim23, 3110001I22RIK, Tmem201,
Slc39a9, Dgka, Rabggta, Snrpg, Adat1, E2f5, Wdr6, Kbtbd6, 9330151L19Rik, Slc14a1, Esrra, Dok3, Matcap2, Ranbp6, Sin3b, Kmo, Gripap1, Zfp655, Cep162, H2-DMb1, Eogt, Smg6, Gm12522, Dcaf1, Smc2,
Prkn, Rlig1, Siglece, Adck1, Gramd1b, Mybl2, Snord17, Srprb, Zfp26, Dpp8, Ndufs1, Myadm, Otulin, Xaf1, Senp3, Gins1, Anapc10, Mmab, Poln, Chchd3, Lynx1, Alg12, Scai, Arhgef18, B930059L03Rik,
Gm1720, Ctc1, Dpp9, Zfp383, Unkl, Per3, Tgfbr1, Rrp36, Ddit4, Bloc1s3, Crk, Clpb, Tfcp2, Cd1d1, Osgepl1, Ppp1r37, Toe1, Pglyrp1, Itga6, Pfdn1, Kbtbd7, Ccdc159, Tnfaip2, Snx33, Vps13c,
Naaa, Polr2i, Dglucy, Snrnp200, Rnf10, C87436, Dnaaf4, Dync1li1, Zfp595, Rab18, Serpinb9, Aifm1, Anapc7, Zfp40, Bcl2, Tef, Wbp1l, Zbtb16, Ccar1, Naip2, Vps54, Camk1, Aven, Ticam1, Poglut2,
Focad, 4930570G19Rik, Zfr, Pdha1, Sapcd1, Dhx38, Mocos, Mcat, Rtn4rl1, Glmn, Cnrip1, Cdk6, Slamf9, Aco1, Kif24, Psma7, Rad54b, Agrn, Nck1, Cenpo, Ifi27l2a, Gfod2, Snrnp70, Taf2, Nfrkb,
Sowahc, Map2k6, Ubxn2a, Cenpl, Gfi1, Psmd10, Gtf2f1, Scamp3, A730008H23Rik, Vta1, Rps17, AI847159, Engase, Ocrl, Hyi, Nrip1, Actr5, Ilf2, Rras2, Rps20, Cxxc1, Efl1, Pnp2, Tnfrsf23, Ndufb2,
Gtf2f2, Pip4p1, Parva, Znfx1, Pacc1, Zfp868, Paf1, Arhgap18, Cenpk, Cfap298, Nek6, Rab3ip, Zfp397, Gm10190, Ripk2, Vhl, Uxt, Aatf, Mtfmt, Slc16a9, Snx11, Dmac1, Zcchc10, Wnt10a, Dot1l,
Twf1, Cisd1, 4933404O12Rik, Fmnl1, Zbtb44, Ipo5, Pigp, Plxna4os1, Tnpo2, 2310005A03Rik, Pik3c3, Med4, Stxbp5, Slc25a53, 4933431E20Rik, Adamts1, Taok2, Spc24, Ccdc9, Pld3, Prps2, Siae, Syncrip, Emc3, Mmp11,
Brf2, Prr14l, A930007I19Rik, Crcp, Lrig2, Ston1, Kdm1a, Smkr1-ps, Mgst1, Sephs2, Usp33, Ero1b, Negr1, Polq, Tmem18, Aldh16a1, Eif4a3, Tpr, Dym, Bcat2, Slc60a2-ps2, Phtf1, Hmg20a, Hdhd2, Prmt2ip,
Tlr4, Rer1, Mctp2, 2210016L21Rik, Mcee, Tial1, Ube2d-ps, Faap100, Msmo1, Zfp760, Gsdmd, Pex7, Ap3d1, Hnrnpr, Maip1, Vopp1, Coa4, Cenpp, Telo2, Zmym1, Sap30bp, Tbl1x, Mrrf, Gtf3c6, Imp3,
Rps27rt, Dnajc17, Rasal2, Cdk16, Srebf1, Emc1, Aars1, Idi1, Jakmip1, Tent4b, Gm20257, Pigu, Dhx16, Parg, Sbds, Apol8, Dedd, Map3k5, Cd79a, Snora78, Gpatch2, Tysnd1, Soat2, Acat2, Bpi, Shisa5,
Tmem41b, Nup107, Rnaseh2b, Myo5a, Arhgap33, Zfp945, Kif1b, H2-Aa, Ttc32, Arih1, Tnfrsf13c, Dhrs11, Mob3a, Capns1, Dnajc16, Atp2c1, Klhdc1, Tspan31, Tor1aip1, Cetn3, Prpf18, Lars2, Otud5, Pigo, Zfp871,
Myo9a, Arpc4, Rab33b, Irf2bp1, Lgalsl, Platr7, Emd, Tmem14a, Slc46a1, Fkbpl, Dvl1, Aldh9a1, Hccs, Ralgapa2, Mrps10, Ltbr, Pth2, Trim44, Alpk1, Wdr1, Socs7, 5730455P16Rik, Rpl34, Pfdn6, Prkar1a,
Thtpa, Sae1, Nfxl1, Sertad2, Trim33, Pick1, Gtf3c1, Pard6b, Tmem170b, Oas2, Dicer1, Ube2a, Rbm5, Ankle1, Rdh11, Bin2, Ndufv1, Rpl14, Slc29a3, Srgap3, Snrpf, Zfp113, Polr3b, Slc25a20, Atp1b1,
Zfp266, Ube2e3, Brf1, Lyrm2, Slc22a23, Mprip, Armc10, Gnaz, Sowaha, Psmb1, Nek9, Zfp607a, Unk, Fastkd3, Sh3bp5, Atxn1l, Pih1d2, Snx27, Slc25a4, Kat6a, Cutc, Nme6, Sugp1, 4833439L19Rik, Mrpl28,
Mmadhc, Phlpp2, Zbed5-ps, Prpf3, Dhdh, Coa3, Nudt14, Stt3b, Eif2s3y, Nedd8, Dgcr8, Tyw3, Arl6, Tmem42, Umps, Card11, Dhodh, Hbb-b1, Copa, Ap4e1, Mrps7, Dld, Gpr107, Paics, Cyp51,
Ago4, Tmem9b, Eif1ax, Fkbp4, Tmbim4, Cipc, Poldip2, Mir33, Cnot8, Nudcd3, Prorp, Plgrkt, Lars1, Mrpl27, BC053749, Ssh2, Dock7, Chaserr, Ca2, AI467606, Mcoln3, Tnfrsf18, Rab23, Rfc1, Cactin,
Golga3, C330018D20Rik, Cep131, Zfp810, Pmpcb, Tmem278, Pitpnc1, Zfyve19, Slc67a2, Slx4ip, Klhl36, Rbm24, 1700120C14Rik, Zfp446, Gch1, Tmub1, BC005561, Tomm22, Rps6kb2, Rbak, Rps6ka5, Smim8, Rccd1, Ehmt1, Pak1ip1,
Sdf2, Hscb, BC031361, Rab10os, Zfp146, Alg14, Ccr2, Gprasp3, Gna11, Tmem63a, Carinh, Tmem127, Vps51, Tipin, Gar1, Srfbp1, Slc35b2, Sla2, Ext1, Arhgef3, Tmem243, Rmnd5b, Prorsd1, 6230400D17Rik, Tubg1,
Tent2, Cep85l, Tpgs2, Dhx30, Slc4a1ap, Rxrb, Metap1, Lyl1, Hsf1, Eif3c, B4galt7, Ino80c, Ap5b1, 4930599N23Rik, Pik3r4, Tbce, Mcm6, Uqcc1, Eef2kmt, Syne2, Tcf7, Slf1, Padi4, Spef2, Sertad3,
Rps27, Pym1, Zkscan3, Zfyve26, Frmd8, Mapk1ip1l, Dnaja2, Lekr1, Nlk, Dhdds, Rabep2, Ncbp1, Slc33a2, Wipi1, Ppig, Med11, Naa16, Sipa1l3, Rfx7, Polr3f, Tor3a, Ivd, Hycc2, Cep120, C330013E15Rik,
Them6, Zfp316, C1rl, Tjp1, Derl1, Snapc3, Rbm17, Slfn9, Bkgd, Wipi2, Samsn1, Hmgcll1, Pcgf6, Cdk20, Neurl2, Amigo2, Xpo6, Nmnat1, Tfe3, Ap2s1, Tmem44, Smarcad1, Gpr108, Dhx37, Ldlrad3,
Hnrnph2, Gm13031, Rce1, Cdyl2, Vps25, Armc1, Zfp142, Thoc6, Dnajc10, Accs, Ypel3, Pcmtd2, Stoml2, Tmem260, Gtpbp10, Ankrd54, Opn3, Gps2, Tuba1c, 4732416N19Rik, Zswim9, Sec13, Mtfp1, Mybpc2, Nudt16,
0610039K10Rik, Rnf141, Gtf2h2, St7l, B3glct, Becn1, P3h1, Snrnp35, Ppfia1, Snapin, Prr7, Ptpre, Hectd3, 4632415L05Rik, Wdsub1, Chst13, F420014N23Rik, Usp40, Rrp12, Adprs, Npat, Rigi, Spata6l, Ltbp2, 4933432I03Rik,
Hfe, Spire1, Sfxn5, Rdh12, Dph6, Fgf6, Mien1, 2900005J15Rik, Polr3h, Rprd2, Mir5133, Ctcf, Ubfd1, Rcn1, Rcan1, Zfp658, Aldh3a2, Ing4, Nrdc, Psma5, Rabepk, AW209491, Srf, Tmem184c, Ring1, Ube3c,
Cdc5l, Prkch, Cep41, Cpped1, Mecr, Ascc2, Rps23, Cd46, Slc39a11, Zbtb33, Cuta, Lppos, Exo1, Retreg2, Armc6, Zdhhc21, Mier1, Dpm1, St7, Sh3pxd2a, Spns3, Zfp119a, Ercc6, Crnkl1, Ap3m1,
Agfg1, Htatsf1, Lrpap1, Raly, Nat10, Natd1, Tab1, Zfp846, Sacm1l, Ptpn21, Mmgt1, Churc1, Ppp6r1, Sh3tc2, 9430038I01Rik, Dock2, Xpa, Fbxo10, Nup43, Psmd12, Cul7, Scrn2, Polr2e, 2610008E11Rik, Spag5,
Acp5, Fhl4, Cops6, Psmg1, Cog3, Pcid2, Ptk2, Snx24, Pigv, Ddx31, Zfp422, H4c14, 1700101I11Rik, Rexo4, Sec61g, Ammecr1l, 1600010M07Rik, Lrig3, Wars2, Ncoa5, Fblim1, LOC100503496, Mrtfb, Vcf2, Eloa,
Pgpep1l, Gnb2, Zfas1, Dexi, Ybey, Gm10790, Cracr2a, Tyw2, Capn2, Stamos, A230028O05Rik, Ehhadh, Nckap1l, Ccdc122, Ppme1, Dcbld2, Kansl2, Mlst8, Ppat, Ythdc1, Erap1, Surf2, Cirbp, Mfsd1, Setd6,
Rhobtb2, Plekhb2, Sbno1, Eef1d, Slc12a9, Leng8, Inpp1, Wdr12, AF251705, Map3k4, Arcn1, Slc25a27, Spi1, Trdmt1, Traf6, Peds1, Snx15, Zfp712, Tacc3, Zfp322a, Commd10, Rab24, Crnde, Afg1l, Stap1,
Trappc6b, Pacsin1, Tep1, Trem1, Fam161b, Rab4b, Tigd3, Mettl1, Eaf2, Zfp709, Magoh, Mfsd6, Trim3, Mrpl48, Haus3, Arhgap10, Ubtd1, Micu1, Hilpda, Lrrc14, Mtcp1, Atf6, Hbb-bs, Eeig2, Mettl4,
Rtel1, Kcnn4, Commd1, Trub2, Ift172, Fkbp3, Taf9, Ubxn6, Rela, D17H6S53E, Ints9, Parp1, Zfhx3, Dpy19l1, Brms1, Bysl, Helz, Alkbh5, Kat14, Septin6, Gngt2, 4930503L19Rik, Vrk3, Lpin1, Ccz1,
F2rl2, Stard5, Uhrf2, Acy1, Stx17, Mrpl20, Srp68, Ahcyl1, Cfdp1, Plk3, Gtf3c2, Cask, Med17, Brk1, Lyset, Ndufaf1, Il2rb, Ppm1f, Crot, H2bc27, Trp53bp2, Cfap77, Atp6v1h, Ap1m1, Hgf, Met,
Chst10, Ammecr1, Itgax, Pbdc1, Rassf1, Letm1, Cdc37, Atxn10, Mettl3, Cbx8, Eftud2, Gpr18, 4930579G18Rik, Cops3, Slc2a9, Denr, Pih1d1, Ptges3l, Nudt9, Mrm3, Slc25a17, Ctdsp2, Fahd1, Cenpt, F5,
Taco1, Tpd52l2, Gm4532, Gm19710, Obi1, Mib1, Taok1, Lrr1, Stn1, Fbrsl1, Slc12a3, Dll1, Ralgapb, Zfp318, Nudt5, Mrpl33, Pld1, Lztfl1, Rpl22, Arhgap35, Uqcc2, Ttc17
